Streptococcus salivarius: curated Gene Ontology annotations
Source: UniProt-GOA
Evidence codes: EXP inferred from experiment; ISS sequence or structural similarity

isocitrate dehydrogenase (NADP+) activity (molecular function, GO:0004450)
- icd (Isocitrate dehydrogenase [NADP]): enables, ISS

phosphoenolpyruvate-protein phosphotransferase activity (molecular function, GO:0008965)
- ptsI (Phosphoenolpyruvate-protein phosphotransferase): enables, ISS

superoxide dismutase activity (molecular function, GO:0004784)
- sodA (Superoxide dismutase [Mn/Fe]): enables, ISS

cell surface (cellular component, GO:0009986)
- ftf (Levansucrase): located in, EXP PMID:8331080
